Disease: Imagawa-Matsumoto Syndrome
Species: Homo sapiens
Database: Rat Genome Database disease ontology annotations
Description: A disease characterized by variable pre- and postnatal overgrowth; dysmorphic features including postnatal macrocephaly, prominent forehead, round face, hypertelorism, downslanting palpebral fissures, and low and broad nasal bridge; and variable musculoskeletal abnormalities.
Identifier: DOID:9001800
Synonyms: IMMAS; SUZ12-RELATED CONDITION; SUZ12-RELATED DISORDERS
Parent terms: is a Neurodevelopmental Disorders; is a Musculoskeletal Abnormalities
Evidence codes: IAGP association of genotype and phenotype

Genes annotated directly (1):
- SUZ12 (SUZ12 polycomb repressive complex 2 subunit): IAGP from ClinVar; IAGP from OMIM; IAGP from ClinVar PMID:25741868; 2 more
